# abnormal oocyte morphology

Organism: Mus musculus
Source: Mouse Genome Informatics, Mammalian Phenotype annotations of single-gene genotypes

any structural anomaly of the mature germ cells in the female

Genes whose perturbation gives this phenotype (53):
- Kdm3b (KDM3B lysine (K)-specific demethylase 3B): Kdm3b<tm1Jxu>/Kdm3b<tm1Jxu> PMID:25892958
- Vrk1 (vaccinia related kinase 1): Vrk1<Gt(RRR178)Byg>/Vrk1<Gt(RRR178)Byg> PMID:22741057
- Nlrp2 (NLR family, pyrin domain containing 2): Nlrp2<tm1a(KOMP)Wtsi>/Nlrp2<tm1a(KOMP)Wtsi> PMID:28317850
- Nobox (NOBOX oogenesis homeobox): Nobox<tm1Rajk>/Nobox<tm1Rajk> PMID:15326356
- Mcm8 (minichromosome maintenance 8 homologous recombination repair factor): Mcm8<tm1.1Geno>/Mcm8<tm1.1Geno> PMID:22771120
- Padi6 (peptidyl arginine deiminase, type VI): Padi6<tm1.1Jgo>/Padi6<tm1.1Jgo> PMID:17587491; Padi6<tm1.1Jgo>/Padi6<tm1.1Jgo> PMID:18599511
- Chd9 (chromodomain helicase DNA binding protein 9): Chd9<em1Ibbr>/Chd9<em1Ibbr> PMID:29665362; Chd9<em2Ibbr>/Chd9<em2Ibbr> PMID:29665362
- Foxo3 (forkhead box O3): Foxo3<tm1.1Rdp>/Foxo3<tm1.1Rdp> PMID:12855809
- Zp3 (zona pellucida glycoprotein 3): Zp3<tm1Pmw>/Zp3<tm1Pmw> PMID:9476659
- Taf4b (TATA-box binding protein associated factor 4b): Taf4b<tm1Rtj>/Taf4b<tm1Rtj> PMID:11557891
- Pabpn1l (poly(A)binding protein nuclear 1-like): Pabpn1l<em1Hyfn>/Pabpn1l<em1Hyfn> PMID:32558204
- Scarb1 (scavenger receptor class B, member 1): Scarb1<tm1Kri>/Scarb1<tm1Kri> PMID:10430941
- Misfadt (mitochondrial sheath formation associated divergent transcript): Misfadt<em1Psv>/Misfadt<em1Psv> PMID:31956907
- Tm9sf5 (transmembrane 9 superfamily member 5): Tm9sf5<em1Dzha>/Tm9sf5<em1Dzha> PMID:34635817
- Nlrp4f (NLR family, pyrin domain containing 4F): Nlrp4f<em1Lil>/Nlrp4f<em1Lil> PMID:31575650
- Lsm14b (LSM family member 14B): Lsm14b<tm1a(KOMP)Mbp>/Lsm14b<tm1a(KOMP)Mbp> PMID:37083226
- Terc (telomerase RNA component): Terc<tm1Rdp>/Terc<tm1Rdp> PMID:15084742
- Fbxo43 (F-box protein 43): Fbxo43<tm1.2Kald>/Fbxo43<tm1.2Kald> PMID:28723571
- Ambp (alpha 1 microglobulin/bikunin precursor): Ambp<tm1Miya>/Ambp<tm1Miya> PMID:11243855; Ambp<tm1Kkm>/Ambp<tm1Kkm> PMID:11145954
- Sh2b1 (SH2B adaptor protein 1): Sh2b1<tm1Ayos>/Sh2b1<tm1Ayos> PMID:11940664
- Bmp15 (bone morphogenetic protein 15): Bmp15<tm1Zuk>/Bmp15<tm1Zuk> PMID:11376106
- Pabpc1l (poly(A) binding protein, cytoplasmic 1-like): Pabpc1l<tm1.1Esel>/Pabpc1l<tm1.1Esel> PMID:22621333
- Brwd1 (bromodomain and WD repeat domain containing 1): Brwd1<repro5>/Brwd1<repro5>
- Ubb (ubiquitin B): Ubb<tm1Rrk>/Ubb<tm1Rrk> PMID:18070917
- Ddx4 (DEAD box helicase 4): Ddx4<tm1Tnc>/Ddx4<tm1Tnc> PMID:17038506
- Tbpl2 (TATA box binding protein like 2): Tbpl2<tm1.1Lzt>/Tbpl2<tm1.1Lzt> PMID:19759265
- Lfng (LFNG O-fucosylpeptide 3-beta-N-acetylglucosaminyltransferase): Lfng<tm1Rjo>/Lfng<tm1Rjo> PMID:15659488
- Sox3 (SRY (sex determining region Y)-box 3): Sox3<tm1.1Lja>/Sox3<tm1.1Lja> PMID:14585968
- Fmn2 (formin 2): Fmn2<tm1Led>/Fmn2<tm1Led> PMID:12447394
- Uchl1 (ubiquitin carboxy-terminal hydrolase L1): Uchl1<tm1Dgen>/Uchl1<tm1Dgen> PMID:39667488
- Cd9 (CD9 antigen): Cd9<tm1Mek>/Cd9<tm1Mek> PMID:22609062
- Exosc10 (exosome component 10): Exosc10<em1Dean>/Exosc10<em1Dean> PMID:32313933
- Tdrd1 (tudor domain containing 1): Tdrd1<tm1Chum>/Tdrd1<tm1Chum> PMID:17038506
- Eef2k (eukaryotic elongation factor-2 kinase): Eef2k<tm1Agry>/Eef2k<tm1Agry> PMID:24582807
- Npm2 (nucleophosmin/nucleoplasmin 2): Npm2<tm1Zuk>/Npm2<tm1Zuk> PMID:12714744
- Nrip1 (nuclear receptor interacting protein 1): Nrip1<tm1Mpk>/Nrip1<tm1Mpk> PMID:11100122
- Ccnb1ip1 (cyclin B1 interacting protein 1): Ccnb1ip1<mei4>/Ccnb1ip1<mei4> PMID:17784788
- Rnf111 (ring finger protein 111): Rnf111<em2Fzh>/Rnf111<+> PMID:38874713
- Patl2 (protein associated with topoisomerase II homolog 2 (yeast)): Patl2<tm1b(EUCOMM)Hmgu>/Patl2<tm1b(EUCOMM)Hmgu> PMID:29661911
- Gpr3 (G-protein coupled receptor 3): Gpr3<tm1Cled>/Gpr3<tm1Cled> PMID:15956199
- Fads2 (fatty acid desaturase 2): Fads2<tm1Wst>/Fads2<tm1Wst> PMID:19172737
- Cdc25b (cell division cycle 25B): Cdc25b<tm1Pjd>/Cdc25b<tm1Pjd> PMID:11912493
- Cdc20 (cell division cycle 20): Cdc20<Gt(XE368)Byg>/Cdc20<tm1Jvd> PMID:20941357
- Kit (Kit proto-oncogene receptor tyrosine kinase): Kit<tm1Alf>/Kit<+> PMID:11226047
- Zcchc8 (zinc finger, CCHC domain containing 8): Zcchc8<em1Sgao>/Zcchc8<em1Sgao> PMID:31747613
- Immp2l (IMP2 inner mitochondrial membrane peptidase-like (S. cerevisiae)): Immp2l<Tg(Tyr)979Ove>/Immp2l<Tg(Tyr)979Ove> PMID:18094351
- Nemp1 (nuclear envelope integral membrane protein 1): Nemp1<em1Hmc>/Nemp1<em1Hmc> PMID:32923640
- Casp2 (caspase 2): Casp2<tm1Yuan>/Casp2<tm1Yuan> PMID:9573047
- Adrm1 (adhesion regulating molecule 1 26S proteasome ubiquitin receptor): Adrm1<Gt(OST128063)Lex>/Adrm1<Gt(OST128063)Lex> PMID:21048919
- Cdk2 (cyclin dependent kinase 2): Cdk2<tm1Sgo>/Cdk2<tm1Sgo> PMID:12923533
- Nos3 (nitric oxide synthase 3, endothelial cell): Nos3<tm1Plh>/Nos3<tm1Plh> PMID:9607805
- Inha (inhibin alpha): Inha<em1Crah>/Inha<em1Crah> PMID:35255139
- Ptger2 (prostaglandin E receptor 2 (subtype EP2)): Ptger2<tm1Sna>/Ptger2<tm1Sna> PMID:10468638

Further genes annotated to more specific terms (86):
- Wdr62 (WD repeat domain 62)
- Nbn (nibrin)
- Syce1 (synaptonemal complex central element protein 1)
- Irs2 (insulin receptor substrate 2)
- Lhb (luteinizing hormone beta)
- Ybx2 (Y box protein 2)
- Rbm46 (RNA binding motif protein 46)
- Fshr (follicle stimulating hormone receptor)
- Figla (folliculogenesis specific basic helix-loop-helix)
- Lepr (leptin receptor)
- Sohlh2 (spermatogenesis and oogenesis specific basic helix-loop-helix 2)
- Lhx8 (LIM homeobox protein 8)
- Fancc (Fanconi anemia, complementation group C)
- Zfp296 (zinc finger protein 296)
- Ube3a (ubiquitin protein ligase E3A)
- Rspo1 (R-spondin 1)
- Zcwpw1 (zinc finger, CW type with PWWP domain 1)
- Sohlh1 (spermatogenesis and oogenesis specific basic helix-loop-helix 1)
- Ythdc2 (YTH domain containing 2)
- Kitl (kit ligand)
- Bmi1 (Bmi1 proto-oncogene, polycomb ring finger)
- Trp73 (transformation related protein 73)
- Fetub (fetuin beta)
- Terb1 (telomere repeat binding bouquet formation protein 1)
- Tet1 (tet methylcytosine dioxygenase 1)
- Lin28a (lin-28 homolog A)
- Pepd (peptidase D)
- Cep250 (centrosomal protein 250)
- Rec8 (REC8 meiotic recombination protein)
- Meiob (meiosis specific with OB domains)
- at (atrichosis)
- Slx4 (SLX4 structure-specific endonuclease subunit)
- Exo1 (exonuclease 1)
- Spata22 (spermatogenesis associated 22)
- Hmmr (hyaluronan mediated motility receptor (RHAMM))
- Rnf114 (ring finger protein 114)
- Morc2b (microrchidia 2B)
- C1galt1 (core 1 synthase, glycoprotein-N-acetylgalactosamine 3-beta-galactosyltransferase, 1)
- Stag3 (STAG3 cohesin complex component)
- Majin (membrane anchored junction protein)
- Ankrd31 (ankyrin repeat domain 31)
- Dmc1 (DNA meiotic recombinase 1)
- Zp2 (zona pellucida glycoprotein 2)
- Usp1 (ubiquitin specific peptidase 1)
- Trim37 (tripartite motif-containing 37)
- Mcmdc2 (minichromosome maintenance domain containing 2)
- Sun1 (Sad1 and UNC84 domain containing 1)
- Wdr48 (WD repeat domain 48)
- Foxc1 (forkhead box C1)
- Spo11 (SPO11 initiator of meiotic double stranded breaks)
- Kif18a (kinesin family member 18A)
- Rad21l (RAD21-like (S. pombe))
- Atr (ataxia telangiectasia and Rad3 related)
- Zp1 (zona pellucida glycoprotein 1)
- Hsf2 (heat shock factor 2)
- Mirc5
- Mcm9 (minichromosome maintenance 9 homologous recombination repair factor)
- Stra8 (stimulated by retinoic acid gene 8)
- Zfx (zinc finger protein X-linked)
- Prdm9 (PR domain containing 9)
- Peg3 (paternally expressed 3)
- Spdya (speedy/RINGO cell cycle regulator family, member A)
- repro14
- repro36
- Prdm1 (PR domain containing 1, with ZNF domain)
- Msh5 (mutS homolog 5)
- 4930447C04Rik (RIKEN cDNA 4930447C04 gene)
- Ranbp9 (RAN binding protein 9)
- Mad2l2 (MAD2 mitotic arrest deficient-like 2)
- Elavl2 (ELAV like RNA binding protein 2)
- Zc3hc1 (zinc finger, C3HC type 1)
- Dnd1 (DND microRNA-mediated repression inhibitor 1)
- Sycp2l (synaptonemal complex protein 2-like)
- Tex12 (testis expressed 12)
- Prr19 (proline rich 19)
- Smarcad1 (SNF2 related chromatin remodeling ATPase with DExD box 1)
- Cep63 (centrosomal protein 63)
- Trip13 (thyroid hormone receptor interactor 13)
- 1700028K03Rik (RIKEN cDNA 1700028K03 gene)
- Cdk5rap2 (CDK5 regulatory subunit associated protein 2)
- Meioc (meiosis specific with coiled-coil domain)
- Wnt4 (WNT family member 4)
- Atm (ataxia telangiectasia mutated)
- Bcl2 (B cell leukemia/lymphoma 2)
- Tgfbr3l (transforming growth factor, beta receptor III-like)
- mt-Tk (tRNA lysine, mitochondrial)

Identifier: MP:0001125
Parent terms: is a abnormal oogenesis; is a abnormal female germ cell morphology
Child terms with annotated genes: abnormal zona pellucida morphology (11); abnormal oocyte number (96)
